Organism: Danio rerio
Source: Alliance of Genome Resources disease annotations
Evidence codes: IEA electronic annotation

Associated genes (5):
- ccl38.1 (chemokine (C-C motif) ligand 38, duplicate 1): marker via orthology, IEA based on CCL7 (Hsa)
- ccl38.6 (chemokine (C-C motif) ligand 38, duplicate 6): marker via orthology, IEA based on CCL7 (Hsa)
- ccr11.1 (chemokine (C-C motif) receptor 11.1): marker via orthology, IEA based on CCR2 (Hsa), CCR3 (Hsa)
- ccr2 (C-C motif chemokine receptor 2): marker via orthology, IEA based on CCR2 (Hsa)
- si:cabz01093077.1 (si:cabz01093077.1): marker via orthology, IEA based on CCR3 (Hsa)

Disease: periapical granuloma
Chronic nonsuppurative inflammation of periapical tissue resulting from irritation following pulp disease or endodontic treatment.
Identifier: DOID:4617
Synonyms: apical granuloma; chronic nonsuppurative apical periodontitis; chronic nonsuppurative periapical periodontitis; Dental Granuloma; Dental Granulomas; Periapical Granulomas
Parent terms: is a periapical periodontitis
